Organism: Rattus norvegicus
Source: Gene Ontology annotations
Aspect: biological process
Evidence codes: IBA biological aspect of ancestor; IDA direct assay; IEA electronic annotation; IMP mutant phenotype; ISO sequence orthology; ISS sequence or structural similarity

Genes annotated directly (6):
- Akap5 (A-kinase anchoring protein 5): involved in, IMP (occurs in hippocampal neuron; happens during voltage-gated calcium channel activity) PMID:22343722
- Akap6 (A-kinase anchoring protein 6): involved in, IMP PMID:16306226
- C16h10orf71 (similar to human chromosome 10 open reading frame 71): involved in, IMP PMID:28717008; IBA; ISO
- Chp2 (calcineurin-like EF hand protein 2): involved in, ISS; IBA; ISO
- Cib1 (calcium and integrin binding 1): involved in, IMP (part of cardiac muscle hypertrophy) PMID:20639889; IBA; ISO
- Mir19a (microRNA 19a): acts upstream of, IDA (occurs in neonate stage; part of positive regulation of cell growth involved in cardiac muscle cell development) PMID:24117217

Genes annotated directly: involved in, IEA; ISO (4):
Camta1, Cherp, Lmcd1, Slc9a1

Genes annotated directly: involved in, ISO (4):
Clec7a, Ptbp1, Igf1, Sppl3

Genes annotated directly: acts upstream of or within, ISO (4):
- Erbb3 (erb-b2 receptor tyrosine kinase 3)
- Nrg1 (neuregulin 1)
- Slc12a1 (solute carrier family 12 member 1)
- Tnf (tumor necrosis factor)

GO term: positive regulation of calcineurin-NFAT signaling cascade
Any process that activates or increases the frequency, rate or extent of signaling via the calcineurin-NFAT signaling cascade.
Identifier: GO:0070886
Synonyms: positive regulation of calcineurin-NFAT signalling cascade; up regulation of calcineurin-NFAT signaling cascade; up-regulation of calcineurin-NFAT signaling cascade; upregulation of calcineurin-NFAT signaling cascade
Parent terms: is a regulation of calcineurin-NFAT signaling cascade; is a positive regulation of calcineurin-mediated signaling
Regulates: positively regulates calcineurin-NFAT signaling cascade
